Disease: mitral valve disease
Species: Xenopus tropicalis
Database: Alliance of Genome Resources disease annotations
Identifier: DOID:61
Synonyms: chronic rheumatic mitral valve; disease of mitral valve; Mitral RH valve dis.; rheumatic disease of mitral valve; Rheumatic mitral insufficiency; rheumatic mitral valve changes
Parent terms: is a heart valve disease
Child terms with annotated genes: mitral valve insufficiency (1); mitral valve stenosis (1); mitral valve prolapse (11)
Evidence codes: IEA electronic annotation

Associated genes (3):
- ift88 (intraflagellar transport 88): implicated via orthology, IEA based on Ift88 (Mmu)
- ace (angiotensin I converting enzyme): implicated via orthology, IEA based on ACE (Hsa)
- mthfr (methylenetetrahydrofolate reductase (NAD(P)H)): implicated via orthology, IEA based on MTHFR (Hsa)

Further genes annotated to more specific terms (12):
agt dchs1 des dzip1 fbn1 flna il10 map3k7 mhc1-uaa mhc1-uca sh3pxd2b tshr
